EVX1 (even-skipped homeobox 1)
Homo sapiens, ChEA3, ARCHS4 co-expression library

Content: the 300 genes whose expression follows the factor's most closely across public RNA-seq samples

Co-expressed genes (300):
SACK1C, PAGE3, GTSF1L, ACTL9, OR7E156P, HMGB4, OR2H1, GOLGA6D, SPATA31F2P, PRM1, CAPZA3, LELP1, TMCO5B, CCDC54, OR7E104P, CFAP144P1, TNP1, GARIN3, PRR30, EVX2, TPPP2, GOLGA6L7, UBE2DNL, GARIN6, PRM2,
GOLGA6L10, SPANXN5, FAM187B, GOLGA6A, RNF151, DUSP21, TBC1D28, SMCP, SPATA31D1, TXNDC2, SPATA32, GOLGA6L22, SPATA31D5P, KIF2B, DNAJB8, SPATA3, TMEM191C, ACTL7B, SPZ1, GARIN5B, GOLGA6L3P, HOMER2P2, SPATA31A1, GOLGA6B, GOLGA6L2,
GARIN1B, GTF2IP20, TSPAN16, MTND2P20, TRIM42, ODF1, TMEM191A, ACTRT2, SPATA31A6, CCDC196, H1-7, CABS1, SPPL2C, PPP1R2C, GOLGA6L5P, NPIPB4, SPATA31A3, PRM3, LRRC52, CCDC188, DBIL5P, NPIPB6, BPIFA3, TBC1D3B, PCSK4,
TBC1D3P2, FAM209B, ACTRT1, RNASEH1P2, SPATA31C2, GTF2IP12, FAM209A, CCDC185, GARIN2, SPATA31C1, SPATA31F1, GOLGA6L6, SPATA31A5, TSSK2, TMEM31, UBQLN3, TSSK3, TSSK6, ADAM6, AKAP4, DNAI3, ELOA2, SRRM5, ACSBG2, SPATA31D3,
CST8, TBC1D3G, TBC1D3P1, NUP210P1, GOLGA2P6, SLC25A1P3, ACTRT3, GAS2L1P2, SPANXN3, RNF133, FSCB, GOLGA6L17P, PRSS37, UBQLNL, CCDC63, HOMER2P1, TBC1D26, PDSS1P2, PFN3, MROH5, AXDND1, OR11K1P, AKNAD1, SPANXN1, PABPC1P5,
DRICH1, UBL4B, GOLGA6C, LRTM3, TRMT5, GARIN4, SMKR1, SPACA4, TCP11, SUN5, VN1R32P, CYLC1, SPATA31E1, NSUN4, CALR3, TBC1D3F, RTP5, OR7E101P, CTAGE1, STPG3, NPIPB7, ZCCHC13, MTND2P38, MYH16, H1-9P,
ST6GALNAC2, GIGYF2, MISFA, ETNK2, FNDC8, TSSK1B, PCNAP1, PGK2, TMEM191B, ARL2BPP3, FSCN1P1, MEX3B, FAM186A, HSFY1P1, CPAP, CIMAP1D, TTLL8, POLR1HASP, MS4A14, CLPB, GOLGA8F, FUNDC2P2, RGS22, FBXO39, ACTL7A,
H2AP, FAM238B, TPD52L3, MTCO1P46, GOLGA8T, TMCO2, NRARP, CCDC179, PRNT, LRRC37A6P, DHRS13, SPANXN4, LMNTD2, LRRC37A3, PRSS58, CCDC187, SUMO1P1, LRRIQ4, EQTN, OR5E1P, SPATA12, OR4M1, DNAJB3P, SPATA19, AGBL3,
MARCHF10, HSPA1L, DNAAF3, OR7E31P, CLK2P1, MYH7B, TEX38, SLFNL1, GOLGA6L4, HCN4, RNASE11, ZP3RP, BOD1L2, ANKRD30BP3, ZDHHC19, RNF148, NPIPB15, SLC6A10P, SCP2D1, GARIN1A, GOLGA8K, VN1R2, HLA-F, TSKS, SPDYE10,
MROH7, NEFHP1, MTCYBP12, ZMYND15, NCOR1P1, SSUH2, USP6, OR7E110P, TP53TG3HP, AKAP1, VN1R4, FNDC11, CIMIP4, AGAP13P, TBC1D3, MTND2P5, ADIG, RPL12P22, TBC1D3H, RGPD3, TP53TG3D, UBE2U, RAD21L1, SEBOX, TEKT5,
PROCA1, CYLC2, HSFY1, RPL31P57, SPEM1, POTEB3, USP32P3, CBY2, ZFC3H1, ASPDH, OAZ3, DNAJC4, TRIM17, NT5DC4, GOLGA8G, GOLGA2P9, ISG20L2, OR10J2P, MTND2P31, MTRNR2L11, RPS6P21, OR6X1, GOLGA6L9, EIF4BP8, IGSF9,
JRKL, AP2A1, IRGC, SPATA31F3, CCER1, LRRC37A9P, FAM153A, VCX3B, MEIOC, TTLL6, SPATC1, HLA-V, MTCO1P15, TRGV6, KNCN, SLCO6A1, IQCF6, HSFY2, ANTXRL, GOLGA8O, RPL17P43, SSMEM1, SOX30, OR2A12, DUXAP3
